Organism: Homo sapiens
Source: Harmonizome dataset DepMap CRISPR Gene Dependency
Set type: cell line
Association: gene-cell line associations by sensitivity of cell line to gene knockdown
Measurement: relative cell proliferation

Genes (619):
DNAI2, CFAP52, TMEM88, MYH2, DCAF12L1, YTHDF1, ZNF76, MYH7, ELANE, ATOH7, SPMAP2, SPPL2A, ZNF287, MADCAM1, CD72, ZNF18, PPP3CA, ZNF77, VAMP2, TMEM72, ARVCF, MFSD6L, CLPS, C2CD4C, SMARCAL1,
RNF126, RWDD3, CYB5D1, BLTP3A, GZMM, DNAH9, ZFAND4, ABL2, PDGFRB, ITGB3, RIMBP3, SEPTIN5, TPGS1, ZNF488, PLK5, SHC2, RUSF1, MAPK13, DAAM2, POLH, SEC23A, CD300LB, COBL, SORBS1, KCNJ10,
TMEM144, GPR142, GPR25, TRMT2A, CD8A, REXO1, MYH3, MEX3D, DGCR2, TRIM33, OGDHL, SCAMP4, SPATA46, CYREN, PALM, UBTD1, ACOX2, MIF, CUL9, SLC47A1, LPAR4, KIRREL3, ARHGAP22, GALNT16, RAB37,
CCDC120, SLC2A11, ALOX15B, MISP, GAS7, MAGEE1, DIRAS1, NEBL, IP6K2, SNAI2, SNX7, MYH8, SMIM24, ZNF92, TFCP2L1, SMIM5, PLPP2, ACP6, TMEFF2, CPZ, MCTP1, TMEM131, SLC24A3, FIGN, DEFA6,
ACOXL, SLC38A12, SST, SUSD2, SUOX, C10orf53, GFY, RIOK3, SULT1A2, RBM15B, LILRA4, ZNF70, STX1B, GPD1, SDK2, TRIM68, PRODH, ZNF556, ROR2, MIA3, OR10P1, PRKACG, LMO1, ETFDH, NT5C,
NME1, RASSF4, GUCD1, POTEM, AMER1, CHST10, MAP6D1, KRABD2, MAGEA6, CASTOR1, GPRC5C, RTL3, FAM193A, SLC17A2, C22orf15, SGCA, FGD3, TRPC3, KLHL14, DTX2, LHFPL5, GMCL1, DGCR6L, SHANK1, ANK3,
B3GAT1, DCAF12L2, TTR, GPANK1, CYTL1, PABIR3, HOOK1, CACNG1, FGF2, RAB12, MYH1, GH2, FCRL3, CFHR1, PCYOX1, MMP11, LRRC75A, ASPRV1, RTN1, GSG1L, CFD, ACTL7B, DGCR6, ZNF555, KISS1R,
PRKCA, CD300A, CNTNAP3, NKX6-3, GNA15, MTERF2, KCNH6, WIPI1, KCTD2, COL1A2, RXFP3, HS3ST4, SV2C, C22orf39, ZNF680, TOP3B, PIK3R5, NABP1, ODF4, OR51B6, SLC17A9, CEP95, PIDD1, MOBP, NANOGNB,
NEK9, CCDC68, SLC16A6, FAM162B, ATP6V1B1, TDRD7, CD4, TEAD3, TASOR, HSF5, CNPY2, SURF4, MAP1B, MCOLN2, SEC31A, SLC44A5, CDO1, TMED9, BCL11A, SCN4A, CERKL, TSPO, CLDN5, SLC67A1, LIMK1,
MGST2, TJP3, KDM3A, NHERF1, MIER2, EVA1B, CD300E, SLC25A17, FAABTP, GUSB, SLC39A9, GHDC, SPIRE2, ZNF479, FLYWCH1, PSME3IP1, ANG, GDF10, MIDN, KIF19, AQP4, EVC, WFDC10A, DERL3, OR5H6,
BORCS6, ZNF32, CACNG4, COBLL1, NTN1, CCL21, AKR7A3, PCSK4, RAB33B, TMED8, DNAJB11, AOAH, LOX, SLC25A35, TMED6, CCDC144A, KRT4, ADH7, ANXA8L1, DBX2, TNFSF4, TACC1, UBFD1, XCL1, TRIML1,
MSH6, SCT, NAA38, CHCHD10, MSRB3, DCD, TFE3, ACE, MYCBPAP, WASF1, ORM2, GRAMD1B, JAKMIP1, FHL5, CHI3L2, GLMP, MBLAC2, ACYP1, CIRBP, KRT79, CDH8, KCNJ16, MEGF9, GSTA3, NXPH1,
SLCO4A1, TMEM106B, FTO, OR52I1, TMEM106A, IZUMO4, AKAP7, C1orf94, TTYH2, BMP3, TMED4, VWDE, RGL4, ZYX, ANAPC7, DZANK1, JMY, SLC39A3, GALNT17, ATP8B3, PURA, NR0B1, CIMAP1D, REM2, HELZ2,
PIP5K1C, GALNT15, CENPX, CHRNA1, ZFYVE16, SDF2L1, ERN1, CAMK4, ZNF485, STRIP2, SOCS3, SLC5A11, NDEL1, HDAC5, AGER, IGFBP6, TMPRSS9, EXTL2, TMEM87B, TNFRSF12A, MTF1, ADAMTSL5, PRKAR2A, UPP1, PURB,
SMPD2, C9orf152, JUN, WIF1, ADCY4, SEMA4D, TOLLIP, ANKRD35, CSHL1, LRRN4CL, HOXD9, LTB4R2, RCSD1, ASIC4, B4GALT6, GPR156, C6orf118, GPALPP1, GNB2, CNTNAP3B, ARHGEF15, RNF39, TNNI1, ZIC1, NKAIN1,
KLHL21, OR52E8, TREML2, RC3H1, ROR1, OR1J4, GPR15LG, ZC4H2, SP9, CCDC181, RMND5A, SNX20, IGFL4, HOXC12, SLC25A28, SSTR4, MAB21L2, SAGE1, TRIM5, P2RY4, ZNF547, MAP7D2, BDKRB1, APOE, COIL,
GRK6, KCTD20, TRPV2, PAM, DERL2, ARHGAP12, GATAD2B, GSTA2, SOX9, CDR2, ARK2C, CPNE5, HID1, CGNL1, MICAL3, R3HDM4, FADS6, SH3TC1, SCP2D1, BCORL1, IFIH1, ADM2, PRPH2, MYG1, TDRD3,
PCDHA3, LYAR, ZNF705G, OOEP, NR4A1, MEX3B, SYNDIG1, TSPYL5, GLUD1, AAAS, PSME2, ERI3, GALNT5, METTL27, VSTM2A, PHACTR3, PRKCQ, PRR19, TNNC2, DNASE1, FAM174C, TMEM14A, THSD1, FGF22, HDGFL2,
SP4, SEC23IP, ZNRF1, CHCHD5, RBP3, SLC71A2, RTL8B, KEL, ZNF74, LAMP2, P2RY10, C19orf25, MAGI2, BRWD3, SLC2A13, TMEM220, OR52K2, INAVA, PPDPFL, SPX, PNCK, THEMIS2, RXRB, TMPRSS12, PDE11A,
TATDN2, TTC33, PRF1, TRAM1L1, PTPN3, FZR1, CD58, FHDC1, ASAH2, TTC29, SCNM1, MTMR12, EPC2, GAS1, CD83, FBXL12, GTSF1, VKORC1L1, GOLPH3, GID4, GPR62, CCDC116, ZFP1, ETAA1, SPCS1,
ZBTB7A, RIPPLY2, PTPN12, FSTL3, EPC1, SETD5, SIX2, DGKI, NSD3, SLC25A18, KLHDC7A, PWWP3A, ASCL4, MLYCD, PHC1, BAAT, MAF, NLRP1, CAPN11, GPRIN2, DLK2, MFSD6, GALP, NHLH1, SLC7A8,
PLPPR3, TLR2, GNRH1, SFT2D3, DAPK1, VSIG1, RELB, RNF103, KCNIP1, OR2J3, SLC12A2, TNFRSF6B, LRP2, ZFP36L1, SAMD13, OR52D1, ALKBH5, TRIM45, TBXA2R, ANKRD11, SEC24D, ARMC5, SLC22A16, KIAA1586, DNAJC28,
SPMIP4, DUSP10, FRAT2, TEP1, ZNF711, CREB3, PPP1R3D, FANCM, MRC2, UNC5D, FAM114A2, TACR1, OR52N2, TMEM163, OLFML3, TTC28, ANKS1A, LMX1B, YPEL1, PDILT, AHSG, PLA2R1, EGFL6, RABEPK, BCL10,
SCRN3, HCN2, FCRL5, OR2D3, LRIT3, RGS5, SIX5, IL15, STMN3, CYP2U1, SNURF, AIM2, TIPE2, HS2ST1, CCDC149, PLEKHA5, AXL, MCF2L2, DDRGK1, ADGRA2, RCC2, OR1I1, REC114, SMG8, ST8SIA3,
PLPPR4, CRYBA2, EIF2AK2, ARPC5L, S1PR4, TMCO6, TEX9, PAK4, DCAF8L1, GPR137, CNGA3, SDC2, PLSCR4, C5orf52, MS4A5, CAPRIN2, AMH, NEU3, ABCA8

Set: PSS131R
Osteosarcoma cell line (Cancer Dependency Map)
Link: https://depmap.org/portal/cell_line/ACH-002834
